Transcription factor: BAZ2A (bromodomain adjacent to zinc finger domain 2A)
Species: Homo sapiens
Database: ChEA3 tissue library, hematopoietic
Content: genes co-expressed with the factor in samples of this tissue

Co-expressed genes (300):
PTGER4P2, RP11-439E19.6, GTSF1L, OR2A14, CTD-2020P22.1, PHB1P16, OR12D3, LRRC31, UQCRBP3, CIMIP7, TRPV4, CDK2AP2P3, RP11-341D18.6, CRISP1, OR4C3, CDK2AP2P1, RP11-112L18.1, IGLVIV-53, RP11-566H16.1, BX842568.1, OR4C46, AL353997.11, PIH1D2, RPL5P19, CDK2AP2P2,
RP4-604G5.3, OR8J3, DHX57, AC140725.8, RP11-589M2.1, YME1L1, OR4C7P, NOX5, TRIM75, RP11-362I1.2, RP11-75L1.6, USP9YP9, KRT18P8, AC027612.3, RP11-554D14.1, RP11-234P3.4, RP11-382F24.1, HTR1E, LA16C-2F2.5, RP11-405F3.2, PLEKHA3, PDPK2P, RP11-434D2.11, TAF1A, CGB2,
CHI3L2, ATP2C2, AC068042.1, OR1S2, GPR158, OR1X5P, AC010894.4, TRAV12-3, ANKRD33, CIR1P3, KRT18P10, UGT2B27P, MAGI1, HCFC2, KRT17P5, RP3-521E19.3, MAEA, PDPK1, GRK1, OR1S1, KDM4E, TTLL4, HHLA2, DNAH11, RP11-119H12.4,
ZNF81, LL0XNC01-220B11.1, KRR1, OR51D1, RTEL1, RP11-1166P10.1, HAVCR1, CIC, KMT2D, MTCO3P43, SRRM2, PRELID3BP1, SLCO1C1, CH507-210P18.3, NIPA2P1, RP11-259G18.2, ARHGAP5, OR10K2, FBRS, KRTAP21-1, DUX4L27, DPRXP2, POLR2A, MDH1B, CAPN7,
MAPK8IP3, ASCL1, OR4G2P, LENG8, ALMS1, REXO1, ZNF771, ADIPOR2, OR5P1P, ANAPC2, KDM5C, GRK2, ZSCAN4, CLASRP, SF1, FMNL1, TMPRSS11BNL, MYH9, TMED3, SPATA2P1, PRR12, TNK2, PLEKHM2, BRD2, PNPLA2,
CSNK1D, OFCC1, GSTM3P2, PBX2, NOP53, MARK2, DCAF15, AIRE, MKNK2, SBF1, FZR1, RP5-905H7.10, PPP1R18, RP11-492D6.3, RP11-313I2.5, GGT3P, NCOR2, NAGS, RAPGEF1, AC006994.3, GLIS1, PKD1P1, TLE5, CICP14, ABCA13,
ARHGEF2, SNRNP70, DNM2, NUMA1, ZFAND3, RP11-958N24.1, ZMIZ2, MLLT6, ATXN2L, TMSB15A, ACIN1, ARHGEF1, TMEM259, HNRNPUL1, AC104650.1, PPP1R9B, BTG2, MRTFA, AC093162.5, COMMD7, MEF2D, FAM53B, DDX39B, SUN2, NEURL4,
LRCH4, GTPBP1, CYTH1, USF2, RP11-1212A22.1, RP11-170N16.1, HNRNPL, SEPTIN9, KLF13, PRRC2A, INPPL1, MYO18A, UBALD1, KIF18BP1, MYO9B, RP3-428A13.1, HDAC10, SRCAP, ZNF316, ARHGAP33, RASGRP2, ISY1-RAB43, CRTC2, ULK1, ATP2A3,
SYVN1, ELF4, HSPE1P23, MBD6, RP4-816N1.8, FAM120C, PCNX3, FURIN, LIMD2, KRT18P67, HCFC1, BPIFB5P, NDOR1, POM121, STPG4, RP1-6P5.2, CLCN7, CNOT3, MYO15B, NBEAL2, CSNK1G2, SBNO2, FBRSL1, TPGS2, ARL8A,
ATXN7L3, DDX17, TEPSIN, INTS1, NXNL2, WASH5P, RP11-108M12.2, CHMP4B, H1-10, CCNYL2, RP11-60C6.6, AKAP17A, NOTCH1, MTA1, IQSEC1, SPPL2B, RASAL3, IGLVIVOR22-2, ERF, CCDC188, POM121C, TGOLN2, TPT1, GSDMC, MS4A18,
PPP1R12C, PBXIP1, CDKN1B, KDM2A, BNIP3P35, HIP1R, LHX8, SYNGAP1, RPL23AP42, MAPKAPK2, PPAN-P2RY11, P2RY4, KDM6B, HLA-B, PPP6R1, TRAPPC14, LAPTM5, ARHGAP45, EWSR1, MAFK, MEX3C, TSC22D4, SCAF1, TTC7A, TNIP1,
IKBKGP1, ARHGAP4, PLXND1, UBALD2, DNAJB2, SRSF5, CTC-281F24.5, PRRC2B, JUND, CHD3, BCR, SF3A2, LTB4R2, DGKD, KHNYN, DOCK8, DOT1L, ZNF865, SLC6A6, GDI1, ATXN1L, RALGDS, YKT6, AC000078.5, GPR37
